iModulon: RpoN iModulon
Species: Pseudomonas aeruginosa PAO1
Database: iModulonDB, dataset precise411
Regulator: RpoN
Function: Starch and sucrose metabolism
Category: Carbon Source Utilization
Overlap with the known regulon: precision 72%, recall 88%
Method: independent component analysis of an RNA expression compendium
Expression variance explained: 0.88%

Member genes:
- osmC (PA0059): osmotically inducible protein OsmC [Post-translational modification, protein turnover,and chaperones]
- PA0188: hypothetical protein [Function unknown]
- PA1404: hypothetical protein
- pscE (PA1718): type III export protein PscE
- PA1870: hypothetical protein
- PA2134: hypothetical protein [Function unknown]
- PA2135: transporter [Inorganic ion transport and metabolism]
- PA2140: metallothionein [Function unknown]
- PA2141: hypothetical protein [Function unknown]
- PA2142: short-chain dehydrogenase [Lipid transport and metabolism]
- PA2143: hypothetical protein [Function unknown]
- glgP (PA2144): glycogen phosphorylase [Carbohydrate transport and metabolism]
- PA2146: hypothetical protein
- katE (PA2147): catalase HPII [Inorganic ion transport and metabolism]
- PA2148: hypothetical protein [Function unknown]
- PA2149: hypothetical protein
- PA2150: non-homologous end joining protein Ku [Replication, recombination and repair]
- PA2151: alpha-1,4-glucan:maltose-1-phosphate maltosyltransferase [Carbohydrate transport and metabolism]
- PA2152: trehalose synthase [Carbohydrate transport and metabolism]
- glgB (PA2153): 1,4-alpha-glucan branching protein GlgB [Carbohydrate transport and metabolism]
- PA2154: hypothetical protein [Function unknown]
- PA2155: cardiolipin synthase 2 [Lipid transport and metabolism]
- PA2156: hypothetical protein [Replication, recombination and repair]
- PA2157: hypothetical protein [Function unknown]
- PA2158: alcohol dehydrogenase [Energy production and conversion]
- PA2159: hypothetical protein [Function unknown]
- PA2160: glycosyl hydrolase [Carbohydrate transport and metabolism]
- PA2161: hypothetical protein [Function unknown]
- PA2162: malto-oligosyltrehalose synthase [Carbohydrate transport and metabolism]
- PA2163: 4-alpha-glucanotransferase [Carbohydrate transport and metabolism]
- PA2164: glycosyl hydrolase [Carbohydrate transport and metabolism]
- PA2165: glycogen synthase [Carbohydrate transport and metabolism]
- PA2166: hypothetical protein [Function unknown]
- PA2167: hypothetical protein [Function unknown]
- PA2169: hypothetical protein [Function unknown]
- PA2170: hypothetical protein [Function unknown]
- PA2171: hypothetical protein [Function unknown]
- PA2172: hypothetical protein [Amino acid transport and metabolism]
- PA2173: hypothetical protein [Function unknown]
- PA2173a: hypothetical protein
- PA2175: hypothetical protein
- PA2178: hypothetical protein [Function unknown]
- PA2179: hypothetical protein [Translation, ribosomal structure and biogenesis]
- PA2180: hypothetical protein [Function unknown]
- PA2181: glutamate--cysteine ligase [Coenzyme transport and metabolism]
- PA2183: hypothetical protein [Function unknown]
- PA2184: hypothetical protein [Function unknown]
- PA2187: hypothetical protein [Function unknown]
- PA2190: hypothetical protein [Function unknown]
- PA2192: hypothetical protein [Function unknown]
- pslN (PA2244): hypothetical protein [Replication, recombination and repair]
- PA2433: hypothetical protein
- PA3231: hypothetical protein [Function unknown]
- PA3273: hypothetical protein
- PA3274: hypothetical protein
- PA3460: acetyltransferase [Coenzyme transport and metabolism]
- PA3461: hypothetical protein [Carbohydrate transport and metabolism]
- PA4171: protease [Function unknown]
- PA4738: hypothetical protein [Function unknown]
- osmE (PA4876): OsmE family transcriptional regulator [Translation, ribosomal structure and biogenesis]
- PA4877: hypothetical protein [Function unknown]
